# ITGAE

Organism: Homo sapiens
Source: Harmonizome dataset Pathway Commons Protein-Protein Interactions
Set type: interacting protein
Association: protein-protein associations from low-throughput or high-throughput protein-protein interaction data
Measurement: association by data aggregation

integrin, alpha E (antigen CD103, human mucosal lymphocyte antigen 1; alpha polypeptide). Integrins are heterodimeric integral membrane proteins composed of an alpha chain and a beta chain. This gene encodes an I-domain-containing alpha integrin that undergoes post-translational cleavage in the extracellular domain, yielding disulfide-linked heavy and light chains. In combination with the beta 7 integrin, this protein forms the E-cadherin binding integrin known as the human mucosal lymphocyte-1 antigen. This protein is preferentially expressed in human intestinal intraepithelial lymphocytes (IEL), and in addition to a role in adhesion, it may serve as an accessory molecule for IEL activation. [provided by RefSeq, Jul 2008] (NCBI Entrez Gene Database, 3682)

Genes (7):
CDH1, CHFR, EED, FYN, ITGB7, NRF1, UBC

Link: http://www.ncbi.nlm.nih.gov/gene/3682
